MP:0008806 increased circulating amylase level
Mus musculus, Enrichr library MGI Mammalian Phenotype 2017

Set type: genes associated with a phenotype

Genes (10):
Phyh Ncaph2 Celf4 Ide Mug1 Slc16a2 Pzp2 Pfn1 Tmprss15 Cyb561
